# thromboxane receptor activity

Organism: Mus musculus
Source: Gene Ontology annotations
Aspect: molecular function
Evidence codes: IDA direct assay; IEA electronic annotation; ISO sequence orthology

Combining with a thromboxane (TXA) to initiate a change in cell activity.

Genes annotated directly (1):
- Tbxa2r (thromboxane A2 receptor): enables, IDA PMID:1375456; IEA; ISO

Identifier: GO:0004960
Synonyms: TXA receptor activity
Parent terms: is a prostanoid receptor activity
Child terms with annotated genes: thromboxane A2 receptor activity (1)
